2-CHLOROPHENOL
Homo sapiens, DSigDB

Evidence: text mining of abstracts

Genes named with it (1):
- MPO (myeloperoxidase): PMID 24880603, 20971547, 20681636, 21061144, 24630255
